hindbrain roof
Mus musculus, Alliance of Genome Resources curated wild-type expression

Identifier: EMAPA:32900
Parent terms: part of hindbrain
Aspect: anatomical structure

Genes expressed here (21):
- Aff2 (AF4/FMR2 family, member 2): (TS20, RNA in situ) PMID:9467002
- Cdh8 (cadherin 8): (TS26, immunohistochemistry) PMID:22860215
- Cdk3 (cyclin dependent kinase 3): (TS20, RNA in situ) PMID:11172011
- Cradd (CASP2 and RIPK1 domain containing adaptor with death domain): (TS20, knock-in reporter) PMID:15865046
- Gpr50 (G-protein-coupled receptor 50): (TS26, immunohistochemistry) PMID:22860215
- Hoxb8 (homeobox B8): (TS20, RNA in situ) PMID:7753831
- Lmx1a (LIM homeobox transcription factor 1 alpha): (TS20, RNA in situ) PMID:16364898; (TS20, RNA in situ) PMID:19056356
- Mir449a (microRNA 449a): (TS20, RNA in situ) PMID:20558326; (TS20, RNA in situ) PMID:19056356
- Mir449c (microRNA 449c): (TS20, RNA in situ) PMID:20558326
- Msx1 (msh homeobox 1): (TS20, RNA in situ) PMID:16364898
- Nat2 (N-acetyltransferase 2 (arylamine N-acetyltransferase)): (TS20, knock-in reporter) PMID:12815365
- Ncam1 (neural cell adhesion molecule 1): (TS20, immunohistochemistry) PMID:8719347
- Npr3 (natriuretic peptide receptor 3): (TS20, RNA in situ) PMID:15196958
- Pecam1 (platelet/endothelial cell adhesion molecule 1): (TS20, immunohistochemistry) PMID:26646502
- Pgf (placental growth factor): (TS20, immunohistochemistry) PMID:26646502
- Pomt1 (protein-O-mannosyltransferase 1): (TS20, RNA in situ) PMID:17456771; (TS21, RNA in situ) PMID:17456771
- Tgif1 (TGFB-induced factor homeobox 1): (TS20, RNA in situ) PMID:8901052
- Vegfa (vascular endothelial growth factor A): (TS20, immunohistochemistry) PMID:26646502
- Vegfb (vascular endothelial growth factor B): (TS20, RNA in situ) PMID:10340753
- Wls (wntless WNT ligand secretion mediator): (TS21, immunohistochemistry) PMID:25209290; (TS23, RNA in situ) PMID:25209290; 4 more
- Wnt1 (WNT family member 1): (TS20, RNA in situ) PMID:19056356
